16397240-SuppTable4
Homo sapiens, Harmonizome dataset GeneSigDB Published Gene Signatures

Study: PMID:16397240
Link: http://genesigdb.org/genesigdb/signaturedetail.jsp?signatureId=16397240-SuppTable4
Set type: PubMedID
Association: gene-PubMedID associations by PubMedID of publication reporting gene signature
Measurement: association by data aggregation

Genes (60):
- SRPX2 (sushi repeat containing protein X-linked 2)
- MMP1 (matrix metallopeptidase 1)
- MB (myoglobin)
- MSX1 (msh homeobox 1)
- SLCO1B3 (solute carrier organic anion transporter family member 1B3)
- DIO2 (iodothyronine deiodinase 2)
- CPZ (carboxypeptidase Z)
- GNG5 (G protein subunit gamma 5)
- DLGAP5 (DLG associated protein 5)
- MYCN (MYCN proto-oncogene, bHLH transcription factor)
- MMP3 (matrix metallopeptidase 3)
- CXCL2 (C-X-C motif chemokine ligand 2)
- PLXDC1 (plexin domain containing 1)
- IL13RA2 (interleukin 13 receptor subunit alpha 2)
- CEMIP (cell migration inducing hyaluronidase 1)
- COL1A2 (collagen type I alpha 2 chain)
- ECT2 (epithelial cell transforming 2)
- CPAP (centrosome assembly and centriole elongation protein)
- BCL2A1 (BCL2 related protein A1)
- AMDHD1 (amidohydrolase domain containing 1)
- CD93 (CD93 molecule)
- PLP1 (proteolipid protein 1)
- PTGS2 (prostaglandin-endoperoxide synthase 2)
- MED12L (mediator complex subunit 12L)
- ADAMTS12 (ADAM metallopeptidase with thrombospondin type 1 motif 12)
- PLAAT1 (phospholipase A and acyltransferase 1)
- PADI2 (peptidyl arginine deiminase 2)
- EREG (epiregulin)
- CLN3 (CLN3 lysosomal/endosomal transmembrane protein, battenin)
- MZT1 (mitotic spindle organizing protein 1)
- SKA3 (spindle and kinetochore associated complex subunit 3)
- GRIPAP1 (GRIP1 associated protein 1)
- GABBR1 (gamma-aminobutyric acid type B receptor subunit 1)
- INHBA (inhibin subunit beta A)
- TACSTD2 (tumor associated calcium signal transducer 2)
- NKX3-1 (NK3 homeobox 1)
- NFE2L3 (NFE2 like bZIP transcription factor 3)
- BFSP1 (beaded filament structural protein 1)
- CENPE (centromere protein E)
- MME (membrane metalloendopeptidase)
- NUDT11 (nudix hydrolase 11)
- FPR1 (formyl peptide receptor 1)
- MYL7 (myosin light chain 7)
- FABP7 (fatty acid binding protein 7)
- NEK2 (NIMA related kinase 2)
- PHLDA1 (pleckstrin homology like domain family A member 1)
- NAV3 (neuron navigator 3)
- CXCL10 (C-X-C motif chemokine ligand 10)
- MMP11 (matrix metallopeptidase 11)
- BUB1 (BUB1 mitotic checkpoint serine/threonine kinase)
- KCNMA1 (potassium calcium-activated channel subfamily M alpha 1)
- FGF4 (fibroblast growth factor 4)
- CCN4 (cellular communication network factor 4)
- SLC34A1 (solute carrier family 34 member 1)
- MLLT3 (MLLT3 super elongation complex subunit)
- KRT23 (keratin 23)
- TBC1D27P (TBC1 domain family member 27, pseudogene)
- HOXC9 (homeobox C9)
- FRAS1 (Fraser extracellular matrix complex subunit 1)
- STK4 (serine/threonine kinase 4)
